Organism: Danio rerio
Source: Alliance of Genome Resources curated wild-type expression
Aspect: zebrafish anatomy

Genes expressed here (4):
- foxa2 (forkhead box A2): (Adult, RT-PCR) PMID:25098637
- nkx2-1 (NK2 homeobox 1): (Adult, RT-PCR) PMID:25098637
- nkx2.4b (NK2 homeobox 4b): (Adult, RT-PCR) PMID:25098637
- wnt7ba (wingless-type MMTV integration site family, member 7Ba): (Adult, RT-PCR) PMID:25098637

Structure: ductus communicans
The constriction between the anterior and posterior chambers of the swim bladder.  There does not appear to be an identifiable sphincter in the ductus, and therefore other musculature may regulate its opening.
Identifier: ZFA:0001437
Parent terms: is a anatomical entity; is a duct; part of swim bladder
